Organism: Homo sapiens
Source: Probes & Drugs

Targets (5):
- NPC1 (NPC intracellular cholesterol transporter 1): biochemical pActivity 6.5
- RAB9A (RAB9A, member RAS oncogene family): biochemical pActivity 7.0
- RORC (RAR related orphan receptor C): biochemical pActivity 5.3
- PHKA2 (phosphorylase kinase regulatory subunit alpha 2): biochemical pActivity 4.6
- SMN1 (survival of motor neuron 1, telomeric): biochemical pActivity 6.3

Compound: PD226489
